microRNA set: RAD9B
Species: Homo sapiens
Database: miEAA, NPInter mature

microRNAs (5):
hsa-miR-4429, hsa-miR-320d, hsa-miR-320b, hsa-miR-155-3p, hsa-miR-320c
